tRNA export from nucleus
Sus scrofa, Gene Ontology annotations

The directed movement of tRNA from the nucleus to the cytoplasm.

Identifier: GO:0006409
Synonyms: tRNA export from cell nucleus; tRNA export out of nucleus; tRNA transport from nucleus to cytoplasm; tRNA-nucleus export
Parent terms: is a RNA export from nucleus; is a tRNA transport
Child terms with annotated genes: tRNA re-export from nucleus (1)
Aspect: biological process
Evidence codes: IEA electronic annotation

Genes annotated directly (2):
- SSB (small RNA binding exonuclease protection factor La): involved in, IEA
- XPOT (exportin for tRNA): involved in, IEA
